H3K9ac_Breast Myoepithelial Cells (part 1 of 2)
Homo sapiens, Harmonizome dataset Roadmap Epigenomics Histone Modification Site Profiles

Set type: histone modification site profile
Association: gene-histone modification site profile associations by modification of histone near gene in cell or tissue
Measurement: histone DNA-binding by ChIP-seq

Genes (5748):
DPP3, DNAJC28, CBX8, SLC12A7, PDCD5, RSPH3, CXCL1, ZFC3H1, CPSF4, ELK1, MRPL50, HSPA1L, STRBP, AARSD1, UAP1, COL4A3, KIZ, RASGRF1, TYW1B, PCP2, GGCT, TTLL9, WRN, PLEKHM3, RIOK2,
DBF4, IGF2R, ERBB3, WNT10A, NDUFA9, PSMC5, KIAA0930, CA5B, CREBRF, MOCS3, LAMA3, MIR574, GNA12, SELENOI, CMC2, FCSK, PRTFDC1, DCK, DRC8, TMEM17, PSMD13, ZBED5, CLIP1, NDUFS6, LOC100134868,
ADORA2A-AS1, NOVA1, FAM78B, SOX5, MELTF-AS1, SLC37A2, BPHL, AP3M2, XRCC2, KRABD4, SLC16A10, NHLRC2, SEC24D, ZC3H8, MTX2, COMMD4, ZNF75A, USP46, CLDN1, C2CD4C, CRACDL, KATNB1, PLIN2, MTRFR, ABCC4,
MYH7B, CSTF2, ZNF513, INSR, ZNF594, LOC100499484, LOC399815, CR2, ATRIP, HTR2B, SCARA3, ENTREP2, TEDC2, PRPF40A, ASPM, KAZALD1, INIP, SCNN1B, ANXA2, TAFAZZIN, CEMIP, ZSCAN20, DPY30, HACD1, ERMAP,
VPS37C, ZNF837, CASP10, EPRS1, ESRRG, UQCC1, MCM5, PEX7, CCKBR, ZNG1E, ANAPC13, BICC1, PPME1, C19orf47, CIB1, FBXL5, LPAR5, HEXA-AS1, SLC7A4, FUCA2, ZBTB34, MRRF, DNASE1L2, ACAT1, MGAT5B,
GABRB2, GTF2H5, GPX8, ICE2, BLOC1S6, VPS18, DSN1, SDSL, PTTG1IP, SPAG17, TMEM198, VCF1, SAP30L, LOC100287036, PDK3, POPDC3, MON1B, TADA1, DRAXIN, LONP1, SEMA4F, ZNF470, DYNLT5, TNIK, CA3,
PFN4, NME6, CCNA2, ANO4, DTD2, CHAMP1, DLST, SHLD1, CCN3, NUDT5, HAL, SDCBP2, WFDC2, MYH14, OXSM, TGIF2-RAB5IF, SEMA6D, ERICH3, CFAP92, GREB1L, CCDC163, WNT9B, NIT2, PRRT4, ANXA3,
DACT1, TMPPE, INSIG1, TERF2, CCT2, ACKR3, ANKRD36B, MDH1B, INO80, ZDHHC23, SDR16C5, ACAA2, EME2, MLYCD, SEPTIN6, LSM7, ELL3, KAT2B, AP2A2, OGFOD1, ABHD6, ATP1A1-AS1, ANKRD36, PEAK1, NRXN2,
TBCE, KCNG1, SGPP2, IGF2BP2, PMF1-BGLAP, RAPGEF6, SLC25A13, KCTD7, RBP7, SMAD4, EPB41L5, EPHA1, CKAP2L, SEPTIN7P9, PHF2, RAD17, PGGHG, ISG15, TFAM, CD2BP2, TCP11L2, TNFRSF1B, GSDMD, CFAP263, JAZF1-AS1,
FRY, RHPN1-AS1, KCNA3, ZBTB44, FAM47E-STBD1, TAF1A, LRFN2, PLAAT1, PRXL2B, PLGRKT, COL2A1, UACA, SLC5A5, SNORD32A, RIN1, ZNF878, KCTD15, IDH3G, LINC02872, AMIGO1, VMA22, RBM38, NUP88, MTHFS, CTSB,
LAMA2, KIF22, TADA2B, POLG, WDR19, GPR27, PRMT7, ST6GALNAC5, FBXL9P, LRRC36, SLC52A2, SACK1C, BCAS2, LOC100130705, ZNF684, BRCA2, BANF1, PDCD6IP, PIGM, SNORD77, USP9X, KCNC4, MIR615, NTAN1, TRIM13,
DNTTIP2, COQ2, BIRC7, TCEAL3, PRKAA2, B3GALT5-AS1, RFC2, C9orf163, HMGCS1, CMSS1, HINFP, DHDDS, CDKN3, MMACHC, FBXL7, TPMT, CDK11B, RNF169, CFAP77, BBLN, TAF6L, ERH, FAM53B, INO80B-WBP1, LRRC58,
UGGT1, PWP1, ARRDC4, SNORA16A, IL17RE, NBR2, TLE3, KLF11, IRS4, C5orf63, REV3L, PSMD14, KLK7, SHE, ARHGAP5, FAM76B, ZNF845, MIR17, LOC643542, CLYBL, TMEM62, DDX60, TNS3, TTLL5, KCND2,
ZNF285, TBC1D25, WDR93, UEVLD, ALG10, DPH5, MRPL32, TSR1, PKMYT1, LOC100130992, RBBP8NL, MIR4322, PNMA2, GPD1L, H1-10-AS1, NID2, C3orf62, RFFL, TAB3, RGS5, CDC20, PHF6, BCL9, DVL2, RDM1,
IGLL1, RPP40, ABHD14A, CLIP4, TPX2, LOC646471, SCYL3, ELAVL1, SNORD96A, EBI3, WDR20, THADA, DNM1, IL7, LOC647323, CTSL, HERC5, TMEM217, ZSWIM5, CASC3, PCNX4, SLC49A3, RASSF8, LACTB2, DPY19L3,
PNISR, MRPS31, PEX39, JARID2, CHCHD4, ZNF428, APOA5, ZNFX1, PCBD2, LYRM2, ZNF7, GLRX5, IFT54, CWC15, PSMA3-AS1, QTRT2, KDM4D, SLC35G1, ATP6V1D, FAM81A, AKAP10, FNDC4, ATP6V0D1, KRAS, SNORA51,
ARTN, CR1L, NHLRC1, RPF2, PSD3, EIF2AK4, FBXW8, KHDC1, DHDH, ZNF429, HNRNPUL2, GIMAP2, HAUS8, KMT2A, NOL11, PCSK7, GPR135, RAB3IL1, RAB27B, ATXN1, TUBBP5, SALL2, ZZEF1, SACK1A, DDX12P,
GTF2H2C, ENPP5, QNG1, TREM2, ACAD9, HIP1, KPTN, NELFB, COPS6, PPIC, CYYR1, JPT2, AMOT, INGX, AQP7, CRIP3, AFG3L1P, SLC19A3, C2CD3, SMG9, NECAB3, AP4B1, PABPC1L, APCDD1, ATL3,
C1QTNF4, ZNF436, CXADR, SLC25A23, MAP3K11, KMT2E, GEMIN8, MRPS7, ACSF2, COL4A1, MEAK7, SCML2, SNAI3, CCT6A, LIMCH1, FSTL1, PON2, BTN2A3P, KDM2A, BRPF3, HS3ST2, TUFM, CELSR2, EAF2, OVCA2,
FKRP, OXSR1, UBE2Z, MATN4, HTR7P1, CNP, TMEM170B, SUMO1, ATF1, B3GNT3, DIP2C, BBS2, KCTD19, MIR3917, PIAS4, NDUFAF7, SDHAP3, HCFC1, EXD3, ZER1, SDHA, PITPNB, DGKI, DCLRE1B, RAD54L,
RBM4B, NUDCD2, ABI2, BICRAL, C3orf70, FHIP1A, MBOAT2, TTC12, CAMTA1, HERPUD2, MIR193A, RBM24, HPSE, LYSET, SNORD50B, ZNG1C, DDX59, SLC4A4, DNM3, PCCB, CEP152, CXCL6, MIR4664, VPS26B, RTL5,
TMEM67, FAM114A2, TP53TG1, CAST, GPX1, C1orf174, C1QTNF6, CELF4, FAN1, RRN3, SNX31, ZNF225, LARS1, TPPP, HEBP1, PYCR1, WDR5, HDHD3, CTSO, IGSF10, ENGASE, COBLL1, NCOA7, PLA2G4B, LOC100130451,
PHACTR2, ENO4, SEMA3E, DIS3L, PGLS, TGFA, IDI1, KDELR3, RPS6KA2, ECE2, TGFBR2, H3C3, ZC4H2, ZCCHC10, FLJ33534, ZBTB2, ZNF26, ST7L, ATP6AP2, GMFB, DONSON, SKA3, PLS1, PIP4P2, GCC2,
PPP2R5C, ZNF35, GDF10, ZNF573, FBXW4P1, TMEM256-PLSCR3, SMC4, MLF1, CZIB, METTL1, EIF2AK1, ZNF688, LMNTD2, LOC339529, FAM3C, NPFFR1, STARD5, ZFP62, WDR91, RAB31, KRTCAP2, WSCD2, MIR4520-2, EIF2AK2, DGCR5,
CENPBD1P, PACSIN3, DOC2A, MIR4792, RNF181, LMO3, DDX52, SLC30A10, ALDH3A2, ABL2, GPAM, CPLANE2, HMBOX1, NAA16, ENPP2, PDAP1, AGFG2, FSCN2, BRWD3, ELP2, USE1, TTC39A, ERCC6L2, CD99P1, PPIL6,
GPC5, DEUP1, TMEM267, ADIPOR2, BCO1, SETDB1, FLVCR1, TCEANC2, PSMA2, EPHB6, NIPSNAP3A, AGTRAP, RMND5B, CHD8, PRKCH, KCNS3, SNRNP48, ZNF502, SLCO4A1, EDN1, NKAIN3, ZNF282, SIRAL2, NUDT15, KCNJ11,
PPP2R3C, ARMCX3, VTCN1, ZNF562, TMCO6, MED26, DYNLT2, ZNF546, KCNIP3, RINL, NDUFAF6, FAM24B-CUZD1, CALR3, CCDC137, ZNF568, TWNK, SLC15A4, TOMM20, NT5DC3, MANBA, VOPP1, PAIP2B, RPA2, FASTKD1, STAU2,
FTCDNL1, SCN8A, NEMP1, NSL1, SUV39H2, TASP1, ZNF222, DGUOK, SUN1, CMYA5, RALA, LOC285626, TMCC1, PLBD2, PTP4A1, INO80B, IGF1, ANTXR2, STUM, GJC3, TRIM66, TSN, CTU2, TMEM135, AMMECR1L,
IDH3B, MARVELD2, UBXN8, QPCT, THAP10, PDE8B, SETD4, HDAC1, IMPA1, PDYN, ZNF491, ZNF726, MSH6, NICN1, LYSMD3, TRAPPC8, RBM19, IFT22, APEX1, MYO5A, AIMP1, NUDT9, STT3B, MTFR1L, LDHD,
TAF1B, SLC35A2, WASHC4, SNX6, NFATC3, CHORDC1, ZNF621, CPXM1, PROK1, NCAM2, FBXO10, MED23, SCYL2, GPRC5A, MIR25, SNCAIP, CCDC80, LOC344967, PKN1, ANKRD29, PPDPF, VSIR, ALKBH1, ARPC3, RHBDD1,
HDAC3, KLHL18, AP1AR, PMPCA, AKR7A2, ORC6, PRCP, ALDH6A1, TRPT1, DEFB1, LRGUK, PLCXD1, PSMD5, COX10, LIMS1, BORCS7, COMMD2, CBX3, ESD, ASH2L, CREG1, CTH, TOP6BL, COG8, COX16,
TBC1D8, PLIN3, TNFAIP2, TMPRSS6, SLC9A7, EPHA4, PSPN, MYEF2, ZFPL1, COPS2, AMDHD1, TCEAL1, CTNNBL1, HES6, CLUH, DNAI7, ZDHHC24, KLK13, MOGAT1, CCNYL1, CYB561A3, CFL1P1, NME1, RAD54B, GPAT4,
CNIH3, CDK20, PRKAG1, RETREG3, SQOR, STIL, IFIT5, LINC00475, DYNLRB1, ZNF530, NOA1, HSD11B2, MEF2D, CISD2, PDCD10, HFM1, ASAP1, ACYP2, TEKT3, PTCH2, LYSMD1, SYF2, BBS10, TMPRSS12, GRHL2,
SNORA78, MZF1, MMAA, PAK1, TUBD1, ZNF672, B3GNT4, STYX, POSTN, SDHAF4, GOLGA2, BLVRA, APOBEC3C, CSF1, MIR18A, PRPF8, CD300LG, MIR99AHG, MITD1, LMTK3, NMB, TUBA8, ZNF781, CAMKK1, ZNF763,
MIR4498, DEMA1, NUP214, TALDO1, CHM, GJA4, ABHD12, GMIP, SNCG, LOC148413, ARL14EP, TRIM23, MARCHF7, H2BC6, GEN1, TMEM167A, CRIPT, MAP3K13, SLF1, TSPAN17, DPY19L2P2, TRNAU1AP, SOS2, KCNK15, MORN2,
DAGLB, TOMM70, LOC220729, B4GALT4, TTBK2, CRIM1, ZC3H13, TTC8, CLDN8, ENG, PLPPR1, ZFP2, TCP11L1, METTL21A, EEF1AKMT1, ARNT, ITPR2, STARD10, AP4E1, NAA60, FARS2, INSIG2, VIPR2, RASL10B, SPRY4,
SCFD1, EID1, PNPLA3, NCOR1, KIAA0408, ING3, LRRC46, TRIP6, TOP1MT, CERKL, CFAP206, RPL36AL, RECQL4, AMBRA1, PCOLCE2, SRFBP1, ERCC6L2-AS1, PTGR2, POLR3G, TEX13B, PLEKHH1, TTN, CEP78, GMEB2, MBOAT1,
EPHA6, SRCAP, SEL1L3, PLEKHO2, MED6, ARHGAP11A, CLCN7, TYMSOS, RAB28, ADPGK, STPG2, ALDH1L1, KIAA0825, LY6E, RMC1, ARHGAP40, OTULINL, WDR7, EXOC5, MCMBP, RNF122, TRIM58, SNORD139, THAP12, TMEM44,
SLC66A3, MDP1, RPP38-DT, SCIN, MAN2B2, IL22RA1, FAF2, RYBP, ARMCX1, SNORD65, WDR89, MRPL2, TCTN1, ST6GALNAC2, KCTD13, XPC, HADHB, PTPDC1, KDM7A, NEDD1, MIR564, NEK11, THTPA, SNORD45B, FGF20,
ZNF687, POLR2J4, TBXAS1, SLC25A17, STT3A, CHCHD1, CC2D1A, PSPH, DDX60L, CAMK4, CDIN1, SPATA13, ATG12, ALG3, LOC441666, DEPDC5, VPS41, BMP2, PLEKHA8, MANEA, KLHL27, PRIM2, ZPR1, ZNF81, SSX2IP,
LOC554223, CFAP61, SLC25A12, TMEM50A, SMYD4, KHDRBS2, RPS6KA4, LOC441242, MED10, PDXP, RFXANK, FOXN4, MATN3, BBOX1, DYSF, DCAKD, VPS54, SNW1, FMNL1, MED7, VSTM5, KIRREL2, LIN7C, CEP135, OIP5,
KDR, WARS1, MICU2, RNF182, SH3YL1, DGKD, NRP1, INTS5, FLYWCH2, ANKRD42, MRPS6, IRF3, NOL3, LCLAT1, RAB11FIP4, ZNF488, BRK1, ZNF879, KIF27, TASOR, ULK2, SELENBP1, RGS17, ACOT13, HEG1,
SNORA70, PRRG2, CNEP1R1, LOC100288974, NRIP3, ATP1A1, LOC153684, MUM1, RPS23, ZNF160, RAB3B, ZDHHC12, TFIP11, TSNAX-DISC1, SF3B6, GLRB, ODC1, MVB12B, LOC100130093, MLH3, JKAMP, TNRC6A, KCTD14, YES1, MIR4434,
MANEAL, YARS2, LRP3, NDUFB6, KIF3B, FGF10, HEATR5A, MAL2, SNORD45A, PHB1, FAM162B, TXNDC12, ZNF576, RAD51D, ZNF782, AHI1-DT, CMTM8, ZNF564, ZNF195, QTRT1, ARHGEF10L, MIR4683, NPC2, NANP, F2R,
ZBED8, PRRX2, NINL, FAAP100, AVEN, TBL2, DDX42, FERRY3, SLC16A13, SUMO3, CRELD2, SCAI, DNALI1, NEU1, GLIPR2, ITPR3, FKBP14, TNFAIP8, TYRO3, PHAF1, PHKA1, SYNE3, CATSPERZ, ZNF214, CDH10,
CFAP299, EXOSC9, DNAJA3, TFPT, IL12A, MTHFD2L, CYGB, CNST, ACOT4, PACRGL, KLHL26, LEO1, SANBR, ZFAND3, NEU3, MRPL1, SLC25A51, CYP4F2, BABAM2, MRPL20, H6PD, COL4A5, BRD8, PTRHD1, COX5B,
MUC15, ARHGEF25, LOC100507501, ZFYVE28, RAB23, GARRE1, MIR100HG, SYK, DNAJC30, HIPK2, TP53I13, N4BP2L2, ZNF18, MIR185, FAM86C1P, ZNF816-ZNF321P, DKK2, EOGT, CTC1, KIAA1586, TSNAX, DERA, MAOB, ZNF358, CCNI2,
FAM217B, POC1A, CCDC181, SPTBN5, NDUFA6, CDKN2B-AS1, CCDC9, RANBP2, ZNF784, TMEM91, CNKSR2, SDCBP, FBXO45, LRRK2, ILDR2, ZNF675, LOC644145, INTS9, NAA38, STAMBPL1, PTCHD4, DENND6B, ASF1A, PCDHB4, LOC645434,
CFAP221, BASP1, SAP30BP, PLCG2, ZDHHC2, SELENOM, CFAP69, DNAJC13, INTS8, COL16A1, DCTD, CDC23, NUP35, PNO1, CHEK1, DIP2A, ZFPM2, LMF2, NUDT16, BDKRB2, PIP4K2C, BMERB1, NUDT8, ZNF551, WNT6,
MRPL48, TP53INP2, ALAS1, YIF1A, ZNF702P, CCT6B, CCDC122, SMG6, NEK10, PLCB1, DENND2B, ENTPD3-AS1, CYREN, PIEZO1, MRS2, FLVCR2, CFI, ZSCAN30, CBL, AGBL4, FAM218A, COPS5, CFL2, RRM1, RB1CC1,
DUSP5, URGCP, RNH1, NUCB2, SIRT7, INTS10, SPNS1, RAB5B, SCARNA16, MIR4649, TBC1D7, GRIN2D, INSM2, NAXE, ZNF577, ARC, PMEL, BRD3OS, ZNF740, BDNF-AS, SYNGAP1, SNAI1, NPAS2, ZNF618, AURKB,
CENPO, ZNF25, ZFP30, RBMS1, ZNF445, ASB13, ARL2BP, GNPAT, RHOBTB1, DENND1C, AEN, RNF150, TXNRD1, ASXL3, TCF3, DNAH12, EEF1DP3, ARIH1, SLC25A16, NUP50, MIR4681, FAM120A2P, PSMD10, HLA-L, TEN1,
RPPH1, PES1, ZFAND4, ABHD17B, IFI44L, CARMIL1, LCN15, TMEM101, NT5C3B, PDPR, ZNF454, ZNF584, STARD9, HMGA2, CARMIL3, OLFML2B, AK5, IPMK, CHPF, MYCBP, LIF, VCPKMT, SETBP1, NFU1, CA11,
FAM193A, UAP1L1, NT5DC1, SDF2L1, RAPGEFL1, CASD1, VPS16, DIAPH3, BEND5, MSTO1, ZC3H12C, NEURL1, HOOK1, GRWD1, ITPKB, H2AC20, HOXA7, NRIP2, CEP162, STAG3L4, PHLDA2, FAIM, ARPC4-TTLL3, MTERF2, XPO6,
AGPAT5, DDIT4L, CUX1, LOC653486, SSRP1, LAMTOR2, KNL1, GPC2, TMEM14B, PTPMT1, ZNF135, ACO2, ZSCAN12, DIRAS3, LOC730102, RAB30, MIPEP, DMTF1, KCNAB1, DLGAP1, ATAD3A, DEPDC1, RAVER1, SECTM1, MKKS,
ADAMTSL4, LTBP3, GNPNAT1, RPAP3, ANKFY1, CYB561, PITPNC1, GMNC, ZNF367, TADA3, THG1L, UQCRC2, NXPH3, WDR86, HSD17B11, ABHD14A-ACY1, AP3M1, CCDC66, C11orf65, PRSS35, COL3A1, EMC4, SERTAD3, CHRD, SLC22A3,
UBE2V1, MRPL38, FPGT-TNNI3K, ZBED11, TSPAN5, FAXC, ZEB1-AS1, SNORD75, CHKA, SPP1, DEFB132, MSH3, HARS2, PARP10, BOLL, CARD8-AS1, METTL2B, LINC00526, CALY, MOSMO, C5orf34, LOC400940, GAS2L3, ULBP3, FGD3,
SCARB2, ALG11, TYK2, ZNF321P, SNORA17A, LAMA1, SGCZ, LGR5, KPNB1, CHMP4C, FAM216A, IRGQ, CRELD1, ACAP3, ZNF776, PRMT9, SLC71A2, CYP27A1, HPS4, LSS, CDK11A, ZNF420, ASPSCR1, MTRF1, SAYSD1,
LOC100507346, RABGGTA, PCK2, FAM227B, VPS4B, HSPA14, COL1A2, MTIF2, ABHD5, LRRC34, UBXN10, RAD9A, CGGBP1, KIF4A, C1orf115, TPD52L2, DMXL1, ZNF133, NEBL, TRIM56, FBXL6, EDN2, DNAAF4-CCPG1, HAX1, RBM34,
MGC45800, LTV1, RAPGEF4, ANKRD40, DMAC2L, SCPEP1, TCEAL9, ZCCHC4, RIMOC1, THNSL1, IPPK, JDP2, CDC40, SKIC3, CFAP418, DUOX1, SLC38A12, LTBP2, NPC1, MRPL10, BCHE, MT3, NCAPH, AK7, ACTR5,
CHST14, CEP170, STRA13, LMTK1, PLXDC1, KLHL12, UCP1, DMC1, COL4A6, GFPT2, C11ORF48, STK36, NCALD, LRRFIP1, BRAF, UBL7, TMEM87A, WDR75, PIGX, MGAT2, ATG9A, ZGRF1, ATP23, ARHGEF40, HDAC11,
SNORA44, NRSN2, RWDD2A, MED29, PIGP, SLIRP, TADA2A, LOC728819, SLITRK3, ARHGAP24, MYOM2, MIR4738, SLC22A4, SOWAHB, RAMP2, GNAO1, SPINK4, CIAO1, RIPK2, NDUFAF4, HDHD2, TMED4, USP43, SUGP2, SORCS1,
MIR4488, OSBPL3, PGM1, FAM167A, FRK, MIR1282, PREP, IFT20, SGIP1, CXCR4, MIR203B, TMPRSS2, SLC2A4, CEP192, KIFAP3, CHST4, PYCARD, HBEGF, RBM26-AS1, MTRF1L, AKIP1, ARSB, UTP15, EYA1, ABAT,
TGFB1I1, SAP30, PCMTD1, NFIA, PDZD11, TMEFF2, ABHD17C, LDAH, DUSP18, ZNF619, CMTM4, FAM110A, MIR1258, RARS2, SLC2A10, CCDC159, GMPPB, SOAT2, LEPROTL1, EPG5, TAF9B, S1PR1, OPA1, FAM229B, FDXACB1,
PSD2, ZBTB7B, FGF14-IT1, OPHN1, GNPDA2, SCLY, ELP6, ZNF485, C9orf72, LRRC8C, SARM1, FGD6, KATNBL1, MIR4492, RBX1, GTPBP4, NR4A3, OXGR1, DOCK6, MIR3150B, PRMT3, LINC00467, SLC35B3, DNAAF1, SAMD4A,
CALU, PGBD4, AP1S2, SF3B5, BTC, NAA80, AHSA1, TMEM266, C1QL4, MDFI, NHSL2, GDAP2, CWF19L2, ZMIZ1, LOC642852, HS1BP3, KLHL28, TMC2, SLC46A2, NHERF2, SYNJ2, OXLD1, PDCL3, SRXN1, MPL,
TBK1, ALDH9A1, PHYHD1, CNOT1, QSER1, CHST10, EFL1, FDPS, ERO1B, ACVR2A, LOC100129518, ARID4A, PRR14, MRPL42, FABP7, SCARF2, ZNF165, CEP72, HACD3, GPR161, DNAH3, ATP8B1, ARL3, TKT, MISO1,
ZNF438, TAF7, POLQ, LOC728752, PRMT2IP, SEMA4B, NSMCE2, FBXO3, AHCY, PPP5C, DOK1, TBC1D8B, HMGCL, EDEM1, ZFR, PACS2, YIPF2, DNAAF8, CCDC14, ARG2, MIR3935, LOC100289561, C1QB, LOC100132352, CMC4,
DAP3, UBXN2A, WDR83OS, ASAP3, ECI2, ANKRD37, FCHSD2, GXYLT1, KLK11, LRRIQ3, HECTD3, POLR1A, ARFGEF1, MAP4K5, MYH3, TVP23C-CDRT4, ALKBH4, PLCL2, SPAG7, SEC61A2, EGFEM1P, GTF3A, APOBEC3D, CTSC, CKMT2,
ZFP91-CNTF, C1GALT1C1, B4GALNT3, MIR611, UBE2E2, MIR1231, ESAM, LOC286189, MON1A, TOGARAM1, MAST4, ZNF853, MRPL55, TTLL13, PIGK, LNPEP, GALK2, PNMA8A, GAP43, TICRR, TMEM108, GINM1, CAPZA1, KCNT2, ATAD1,
ZNF496, SMIM8, TTC21B, MARVELD3, TTC3, TPGS1, VPS26C, LRR1, RNF166, PURG, KCNA4, PARD6A, TMEM87B, CRB2, AGPS, ENTR1, NRG1, HES4, MIR636, NAP1L3, CDH11, POMC, RPL30, DDX11, AGBL5,
OXNAD1, KANK3, DHX57, ZC2HC1A, SLMAP, SLMO2-ATP5E, ANKRD28, LHFPL6, BASP1-AS1, ZNF469, PVR, TMEM100, HSPA2, DNTTIP1, DDX54, ZNF566, ZNF823, ZGPAT, WDFY3, LACC1, SLC26A2, RHOA, KATNAL2, POM121, PRDM8,
TBC1D13, FHIT, SMARCC2, PDSS1, DNMBP, UBAP2, GUSB, GOT1, SNORA26, SRCIN1, POP7, RNF139, CMKLR1, RNF20, SYNE4, RANBP3, CALCB, GSTZ1, HOXD1, MTF1, KTN1, MAN1A2, MIEN1, TAB1, ATXN7L2,
DAND5, TRIM21, ZNF816, TMEM126A, PML, MTOR, COL19A1, WDR4, KIAA1549, XRCC1, ANO10, PDLIM3, ZNF300P1, PRRT3, NSDHL, GAREM1, IGFBP7, NEDD8-MDP1, DNAI3, PABPC4L, GMPR2, MITF, IQSEC2, GALNT11, NEXN,
CCDC121, ATP6V1A, CHRNA7, UBE2C, ZNF677, SERF2, KIF20A, AVL9, USP49, NFXL1, C4orf36, IFTAP, ZNF768, PTPN23, EVA1B, ZIK1, EPB41L4A, PLCB4, LINC02897, NCDN, CHCHD2, ARMH4, PKP3, TMEM43, ZBTB48,
ZNF271P, DHTKD1, PTK2, MPC1, GRHL1, MANSC1, RSL1D1, RNFT1, PRORSD1P, PRKDC, VPS53, CABCOCO1, ZNF300, FAM3A, ESYT2, H2BC11, SCRG1, C7orf57, LETM2, ATG16L2, H2BC12, HARS1, CTSS, JCAD, TRIP13,
SND1-IT1, PCDH10, DHCR24, ENSA, LIG3, HNRNPA1L2, PSMB1, TMTC3, ESF1, C1orf50, CDC6, CDKL2, TOP2A, FES, SYNC, COA4, PLAG1, EDIL3, S100A16, ZNF544, CECR2, KCNJ2, CEP97, GBP1P1, TBXA2R,
ZNF791, APMAP, SEPHS1, GSR, TRAM1L1, NCAPD2, KCNMA1, ZNF800, SEPSECS, NQO1, RUFY2, PPP1R13L, NOLC1, B3GLCT, SNORD59A, ZSCAN25, MICU3, CEP41, MIR639, GLT8D1, CDC73, BIK, SLC15A1, GTF2F1, PPP1R21,
RHEBL1, SNX25, ZNF790, CNOT10, MINPP1, FHOD3, SWI5, SNHG10, ZNF467, CRISP2, TOX, CROCCP3, SLC7A2, USP13, STMP1, NUF2, CDT1, YIPF4, YPEL2, CDKL5, PINX1, EDEM3, SRP14, SSR4, RNF170,
LHPP, TIMCC, CTXN3, SLFN13, BSCL2, PSMC4, TCAIM, YWHAG, R3HCC1L, RPS12, RAD1, CKLF-CMTM1, BMS1P4, GNAZ, BTN3A2, FN3K, LGR6, ENTPD3, TEAD2, ERICH1, ZMYM2, CERCAM, DDX20, PAH, EPM2A,
FOXRED2, RAD51AP2, H2AC8, SNORD76, GTF3C1, QTGAL, SPCS3, RAI14, NUDT19, SMAGP, HSD17B14, FAM185A, TOPORS, AGPAT4-IT1, TLR3, GSPT2, COL4A2, ABHD1, DRC11, CPSF7, COQ5, TUBB2B, SLC35D4, AS3MT, ZNF180,
CNPY4, ZNF260, ACCS, PLCD3, EXOSC4, CNOT7, LOC643733, KREMEN2, RAB40C, GON4L, CBY1, IQCH, PRDX5, PCDHB1, MEAF6, API5, POLR3E, MAPKAP1, MAP2, ZNF519, UBAP1, PHB2, DCAF4, CYP1B1, PLCE1,
FAM241B, SERTAD4-AS1, PRDX3, MINDY3, PLPP7, KHK, THOC2, MNAT1, CELF6, ZNF615, PCDH15, ZNF579, KIAA1328, ACSS3, SUMF1, UXT, TMEM143, PRELID3B, HMCN1, SDHAF2, OLA1, ORC1, CREB3L4, PSMD6, ZFP69B,
KIF9, SCUBE2, BST1, MZT1, DCUN1D3, PSMG3, PLD1, CFAP210, ASAP2, MRPL45, CDADC1, WNK4, CCDC180, FGF12, ATR, KIF18B, DHPS, THOC5, ZFP28, CIPC, RANBP10, CFAP91, ZNF829, VCF2, BNC2,
EIF3K, MKRN1, ABCB4, SLFN12, NLRP14, AP5Z1, WFDC1, TTC21A, CYP2U1, SSH3, BAG1, LYRM1, NUDT21, THRB, SLIT1, CRYAB, CFAP57, CCDC82, DNAJC16, RORB, SPRING1, MSL1, NRM, LRRC28, PABIR3,
GGN, MIR4453HG, KBTBD2, RPS25, FAM89A, STN1, AHSA2P, RBM8A, LRRC3, CRCT1, FAHD2A, TRAK2, VPS33B, CORO2B, TBCC, SPECC1, UTS2B, SC5D, ISM1, MN1, MPP7, PTCH1, FUCA1, ARID4B, CKS2,
MTARC1, CENPF, CCDC24, TECPR2, IL27, HBP1, APTX, MDH1, HSPB2-C11orf52, NUP205, MIR320A, COPS7A, FAM221A, MRI1, ABHD18, LSM5, NEURL3, FAM241A, ZNF846, SUGT1, EPC2, SEC22A, ZNF691, PUS3, IFT56,
DUSP11, TJAP1, TMC7, SLC4A1AP, PHF10, ENOX1, TEX264, GMDS, RBM26, INAFM1, PUDP, LPAR3, SHCBP1, NOL7, GLCCI1, BYSL, AASS, ZNF75D, CHSY3, SELENOT, SCRN3, RPAP2, AOX1, SEC24A, KICS2,
HMOX2, RPRD2, ZNF524, IBTK, MEOX1, SLC24A3, ENTPD5, SHISA5, ZNF10, SCAP, SMIM15, PCCA, TLCD1, CARD10, KANSL1L, ANGPTL4, CEP131, ZNF714, SERAC1, SDR9C7, VPS33A, NR1H3, MYL12A, EMC3, XRCC6,
NPHP4, HOMER3, SPAG8, NPL, ANKHD1, CAT, RIC3, PRDM10-DT, ZNF571, FKTN, TMUB2, KCNMB2, PF4V1, NNT, BORA, OSTF1, ZNF70, SMARCD3, TSPAN11, DELE1, AKAP9, POPDC1-AS1, NEDD4, DNAJB5, TMEM120B,
PPP6R2, AOC3, TMEM86A, CYP7B1, MIR4634, BRCA1, GAREM2, ST3GAL6, PRR5, FRZB, SOCS1, CNTN6, DNAJC19, OCIAD2, AAGAB, RFC3, H2AC15, DESI1, KIF6, RMND1, TAPT1, TFAP2E, GALNS, BRF2, OFD1,
PIK3AP1, MBD5, DNAI2, SEH1L, ZNF346, CHRAC1, UHRF1, ZNF418, SLC4A1, FH, LPAR1, CEP19, PCDH18, PLAAT3, ST8SIA1, PLEKHA7, PDE1C, ALDH5A1, RBM47, RPS6KC1, DHFR2, TRAP1, MOB4, NIF3L1, COLGALT1,
ARHGAP26, CLTCL1, TBC1D19, RABEPK, IFIT3, ZNF302, ZAR1, SUZ12P1, AXDND1, LRFN3, NDUFV3, ICOSLG, TSPAN33, POU2AF3, DUS3L, MBLAC2, WDR17, SLC38A9, CRYBA2, HYCC2, PMPCB, TAF2, SORBS3, MYOM3, ZNF789,
AFAP1L1, CIMIP5, DENND1A, CCDC124, GALNT15, SULT1C4, MIB1, FIGN, SPART-AS1, LYPLAL1, H4C8, ZNF689, MAPK8IP3, BPGM, ZNF788P, EPO, POLRMT, GPAT3, TP53BP2, RABL3, SLC39A9, CDPF1, HRH2, UCP2, IMMP1L,
POLDIP2, FAM13B, PRSS27, PWWP2B, LIPA, L3MBTL4, WDR18, MYCL, HSPA12A, FLI1, SNAPC3, DYDC2, BBIP1, MMGT1, LOC100129534, TATDN3, GRIK1, FREM2, PHF11, EHHADH, DMAC2, FASN, CAPS2, IL17RC, ATOSA,
TIFA, CCDC87, TRIAP1, SYT7, VSNL1, MAGEL2, ATAD3C, ZFP90, YY1AP1, JMJD1C, ANKIB1, PPOX, FRAT1, SHOX2, ADAT2, SLC52A1, MRAP2, ITGB1BP1, HDAC10, RGR, NDE1, MIR3184, CEP290, DPYD, SAXO2,
PCDH1, ZNF582, USP34, MPV17, HTR7, SLCO3A1, TMEM63C, KCNH1, PTOV1, RIGI, NUBP1, EXO1, ASMT, PPIF, PRPF3, TRIM37, RFK, ADAM32, SFMBT1, FLT3LG, PARVA, MYH10, ZNF492, ELP4, LRRC32,
WDR90, TUG1, DZANK1, IFT70A, CPED1, LARP1B, RUNDC1, ARHGDIA, NUSAP1, BLOC1S1, C22orf39, CEP89, MSMO1, TMEM208, IKBIP, CSGALNACT2, ZFP69, EEF1AKMT3, RND1, PREX1, MAP2K1, MAGI2, METTL6, MCMDC2, GATC,
WDR5B, HMOX1, APBB2, MIR4521, ADAMTS15, ZDHHC21, LAMA5, COPRS, SLC27A1, YIPF3, FBXL21P, ZWINT, PKHD1L1, ANKRA2, SH2D4A, ORMDL3, RIMS3, CD82, ARHGAP33, PFN2, SP140L, CDK1, PEX3, SNTA1, KCMF1,
SCN3B, ZNF880, GMEB1, RFTN2, GON7, EAF1, PRELID1, SLC44A3, FSAF1, ASPHD2, WIPI1, UNC45A, AFF1, DIMT1, GNG3, PSAT1, GNAI3, TMEM14C, MRM3, MAF1, STXBP5, DYNLL1, CARD8, NCK1, XKR8,
VPS25, CXCL16, TBC1D9B, OSBP2, PAM, COQ8A, CARM1, PRKN, DHX34, DHRS7, YWHAH-AS1, SEC11C, SPATA18, SPAG5-AS1, RCAN1, MYCN, ZNF391, ZBTB35, ISG20, THBD, SVEP1, C3orf38, PDE6D, CPAP, TCEA3,
TM9SF1, YRDC, FXYD5, CLGN, SLC6A12, PAF1, ASCC3, FBXO30, TM7SF3, C11orf71, HSPH1, CNR1, ATP9B, ZNF85, BUB1B, VEZT, LLPH, SPA17, GRIN2B, CABYR, VAX2, SCGB1C1, SLC25A5-AS1, TBC1D24, BRWD1-AS1,
ZCCHC2, ARNT2, SNORD104, ANKS1B, MAIP1, AP1M2, NAP1L1, RCHY1, HLCS, NOXA1, ACSL1, SLFN5, MAD2L1, TBCB, COPB1, ERRFI1, DPY19L2, SLC18B1, SIGLEC9, ABCB8, STK32C, CSAD, ANKRD31, WWOX, CASP6,
SORBS2, GGCX, ATG3, GSAP, RHBG, MEGF10, LRRFIP2, ARAP1, GCSAM, CFAP298, MTMR8, P3H1, MCM4, RPP25L, ESRP1, USP18, SNX8, ACAT2, ERCC3, UCK2, APH1B, IRX5, SPR, MIR208A, SHMT1,
ZNF334, DNAJC1, ZNF382, ELP1, SPTBN1, CCDC57, PDE9A, NDUFAF1, DNPH1, CYBA, HOXA9, C6orf52, JRKL, PDIA4, DEK, DDX19A, SYNPO, LOC100507250, IFI30, FANCB, SPEF2, TIPIN, GPR3, REX1BD, TRPM3,
MMP28, ARMC2, POFUT2, OGFOD3, VSIG8, RIC1, LOC643770, ARSK, CRYBG1, ALS2, SEPHS2, DUSP26, SGPL1, LINC02716, CA13, PRKACB, GABRA3, POMP, DDO, DPYSL2, SH3BGRL2, MAPK3, DRC5, ZNF830, ZNF815P,
LOC100506368, ZMPSTE24, AGO3, SUCLG2, WDR44, JAK2, ENDOG, PPP2R3B, ZNF417, VPS35, FOXP2, NBAS, DBI, GAA, LINC00612, FRG1, MIR4665, C19orf73, LINC01465, INPP5F, KIF1B, SLC38A6, GCC1, SPTAN1, ZNF487,
OSTM1, CCDC85B, ADSL, MARCHF6, FCHSD1, TMBIM6, ORC2, APOL6, SMCO4, SORD, POU3F1, ESR2, GRIPAP1, TMEM203, SEC23A, ZNF808, WNK3, ZNF425, TBR1, FZD2, RRP12, ME2, ABITRAM, WBP1L, ERMP1,
CLIC3, GOLGA5, COQ10B, SNHG7, MIR155HG, KIF13B, SPCS1, TRAPPC4, MCM3, TRIM38, TRIM14, PLEKHA3, RNF32, TXNIP, ABCG4, NANS, ZNF202, YJU2, LOC339803, PAAF1, AQP1, FAAP24, NOCT, ZNF804B, PUS7L,
FSCN1, PIAS3, KLK12, FAM151B, COX7A2, EFCAB7, THEM6, ZNF350, C12orf43, HJURP, NAPSA, KIT, MAGEE2, RHOT1, TTF2, ZFAT, DOK7, CORO2A, PODNL1, POLA1, PTPN12, RCL1, TMEM185B, RUNX1T1, KLC1,
ATP6V0E1, ZMAT4, PTGS2, RAMAC, SERINC1, ACHE, CASP8AP2, CTSD, CIMAP1D, EP400P1, RASL11B, USP15, ERGIC3, RAVER2, SHPRH, FBXO42, SLC35F3, YDJC, PTPRE, MTNR1A, PBK, ANAPC7, RND2, KAT5, TMEM63B,
SGCB, CFAP161, MICOS10, WDFY2, FANCD2, ALG14, CENATAC, DSC2, U2AF1, CERK, IFIH1, ADGB, NLN, C21orf91, ZNF24, LRRC8B, WBP11, TNFRSF9, RABL2A, MYBL1, GTPBP10, LSM1, DGKZ, ARHGEF7, CD99L2,
FBF1, FBXO16, TOMM20L, CENPT, NEK2, HSP90AA1, SLC15A3, KLF3, FMC1, UXS1, ZC3H18, TMEM54, GPRASP3, ZFAS1, LOC645513, AADAT, CANX, TERF1, POLR1G, GAPVD1, DNAJC27, RNF32-DT, ERAL1, P4HA2, TRMT5,
RGS9BP, RFT1, STH, UBAC2-AS1, ABCD3, TBKBP1, LOC100130691, RBFOX2, DAPK1, MIS12, ZNF84, ZC3H6, KCNAB3, ZSCAN32, FAM76A, FSTL5, C19orf33, NXN, GSS, MOCOS, SDHD, MACROD1, HAP1, SLC25A34, TTC29,
SEPTIN10, CADM2, TCHP, PTK6, LOC339874, ZNF79, NPM3, USP24, RGS7BP, LRRC4C, INKA2, ETNPPL, TMEM98, GALM, FASTKD3, COMMD3, AUH, TMCO1, TBC1D2B, ANKRD24, KCTD10, ARL6IP6, PNPLA1, HCG11, ZNF697,
SNIP1, RPA1, LOC283731, GMPS, ZNF451, C1orf56, ZNF286A, IL17D, TSPAN9, ADRA1B, SDHAP1, EFCAB13, CWF19L1, LNPK, SLC39A11, NSG1, FPGT, CNOT6L, CRACR2B, RBMS2, ARHGAP11B, CAPSL, CHN1, THUMPD3, IFT27
